Factor: KLF6 (KLF transcription factor 6)
Species: Homo sapiens
Database: ChIP-Atlas target genes
Method: ChIP-seq peaks within 1 kb of the transcription start site, averaged over public experiments; at most 1,000 genes are listed

Genes ranked by mean peak score (1000):
NPAS4, MTRNR2L2, IQSEC3, XKR7, MTRNR2L8, MRPS18B, HTR5A, CELSR3, GLRA1, USE1, RAB37, EIF1, L1CAM, ZNF595, BARHL1, CNPPD1, CPLX2, SNAP25, NDUFAB1, RETREG2, OPLAH, EPHA10, LHFPL5, CHGB, ATF4,
CCDC97, SEC31A, SND1, IRF9, MAPK8IP2, NCOA3, RGPD2, RGPD1, TUBB2A, GNAI3, NRAS, CLK1, SELENOW, ATP5F1E, SCFD1, MAP1LC3C, RRP15, WDR74, SCRT1, DDX39A, MARCHF7, NTSR2, SCRT2, CUL7, CYB5R4,
SST, DYNC1I2, VGF, PPID, WAC, TMEM186, PMM2, RPS8, SRRM3, STAT3, GDAP1L1, GOLGA3, NPPB, XPO1, STIP1, UGDH, SEC61G, RBM3, TUBA1B, SLF2, STMN3, PSMF1, DDX42, CCDC47, CHRNB2,
HPCA, CCNI, TINF2, KDM3A, SEC24C, SLC12A5, PTPRN, SEC11A, VWC2L, OGDHL, HES3, SLC33A1, ZSCAN31, SEZ6, PRMT2, ANK1, MSTO1, PCK2, CYP20A1, CCDC92B, TMEM181, PIGW, MYO19, NRSN1, PSMD9,
LRRC59, HPD, GID8, DIDO1, RAB5A, EFHB, USP32, SCGN, MRPL40, HIRA, PAFAH1B2, MYL12B, SLC39A3, NCSTN, COPA, VPS35, CAP1, SEPTIN7, PTPRS, CPPED1, NEURL2, CTSA, SERINC1, PKIB, PTRHD1,
CENPO, DST, DNAJC6, HAPSTR1, UNC80, CHRM4, RUSF1, CCNL1, MTHFD1, PAK1IP1, C6orf52, NRL, SOD2, TMED7-TICAM2, TMED7, SNRNP200, NAGK, SLC7A6OS, PRMT7, KIFBP, CLTC, STK40, TIGD1, STAM2, EIF4E2,
KCNK12, CDC42, SUPT3H, KATNA1, P4HB, KCNH6, ZWILCH, RPL4, PRDX1, CLPX, PDE4C, CNPY3, VDAC2, ENDOV, HEATR5A, VPS28, RPL36AL, MGAT2, CYTH2, SEC23A, SRSF6, SMYD5, PGM2L1, DDX5, VCPKMT,
MARCHF4, GSK3B, FUS, WSB1, TMEM87A, GRM1, GANC, EIF4A3, AFF4, PLK4, SVOP, RPL27, SLC38A1, PPP1R21, TPM3, KCTD7, RBM12, CPNE1, RBM15, ACTR3, VPS26C, SEZ6L2, ASPHD1, EIF4A2, SAYSD1,
NUF2, SUGT1, PMS2, AIMP2, SMDT1, LARP1, APPBP2, RBM28, HEMK2, ANKRD36C, CDIP1, ADK, IMMT, DYNC2I2, WIPF2, RUNDC3A, CRH, RCCD1, TOB2, CCDC7, VPS29, RAD9B, CHGA, NAGLU, IPO4,
UCKL1, HSP90AA1, DPEP2, ZBTB35, CALU, TM9SF1, WASHC2C, UBC, PARP9, HM13, DTX3L, BAIAP2, SRSF3, TM2D1, RRAGC, MPHOSPH10, MCEE, DYRK1B, BPHL, MMP24, DDX1, TRIP4, TRIM37, TBC1D19, PSMC5,
FTSJ3, DARS2, CENPL, ZBTB37, GALK2, PPIA, UBA52, EVI5, MDC1, SCAMP5, RPS7, TMSB10, PRKAG1, YIF1A, DNAJC9, LRP6, TOR1AIP1, ANAPC15, PLEKHM3, ZNF460, RFC1, STRA8, SNRPB, TOB1, MED17,
GPR6, GRM2, TEP1, HSPE1-MOB4, HSPE1, HSPD1, GLUL, ZNF518A, HERPUD1, HACD2, PDE1C, RPL10, PTK6, HMGN4, FANCF, RSPH3, ZCCHC7, SERPINB1, PHACTR4, OSER1, PAFAH2, RSRP1, SRP54, SF3A2, PLEKHJ1,
ZMYM6, TBX6, NMNAT1, LZIC, EIF1AD, BANF1, ZBTB45, SPG11, SERF2, PLK3, UBE2D2, HPCAL1, ZNF184, LZTR1, DARS1, YARS1, SCAPER, S100PBP, RPS14, DSN1, SRCAP, LOC730183, TSLIG1, TBCC, RIOK3,
RBBP4, METTL2B, BICRAL, SPATA24, ZFYVE27, TRIM27, PGBD5, ARPC3, GMCL1, NFKBIL1, CLVS1, ATP6V1G2, KLF11, HS3ST2, ANKRD40, CTXN2, PPP4R3A, KCNH4, UBE2B, CDKL3, KANSL3, DYNLRB1, RPL5, GJA10, LTBR,
MRPL48, CALM2, WTAP, MRPL27, EME1, NECAP2, CHFR, TOP3B, ZNF487, FASTKD4, S100A8, DTD2, DR1, WASF2, ATP5MC2, SCAMP1, TADA2A, SARAF, MED23, ACACA, POLG2, GRIA2, C4B_2, C4B, ADPRS,
POLR2J3, GOLPH3, STX16, NME1-NME2, NME1, ZAP70, RABGGTA, NABP1, NDUFS4, ANKRD36, TMEM167B, PSEN1, ATXN1L, CWC25, CERS6, UTP11, SMG1, TCERG1, HDAC2, NDUFAF3, LENG8, DALRD3, SPATC1L, KLHL12, GCN1,
KMT2E, CHMP3, RIF1, SCAMP2, NBPF1, OGA, RIMOC1, ZBTB4, POLR2A, TSC1, PRMT5, GFI1B, CCDC90B, STMP1, DDX17, POLDIP3, KNTC1, HSPA9, FNTB, SRSF11, SLC35H1, RNF130, NR1H3, LRRC40, ACP2,
SIRT4, MOGS, HNRNPH3, ARL6IP1, FAM177A1, ZC2HC1C, ACYP1, SIRT1, VPS25, PCIF1, MAZ, EIF3B, SMIM14, AIP, HLTF, DMTF1, MON1B, METTL2A, LRRFIP2, ASL, VRK2, JRKL, HECTD1, CDK5RAP1, CCDC82,
ZNF621, G6PC3, TTC3, PIGP, ZNF322, AP1G2, USPL1, SEC61B, HMGB1, ALG2, NOL7, C12orf57, ATIC, STK25, CSNK1D, HEXIM1, TTC4, SLC15A4, FOXN2, DUT, CD164, LASP1, SLC25A13, DCAF11, MTRFR,
USP39, LOC110384692, C4A, LRP2BP, ANKRD37, ZMPSTE24, UBB, CBLB, WDR5B, FBXL18, MTRNR2L9, TRAPPC4, RPS25, PIP4P1, ZNF292, SRSF2, SMIM12, PPIL1, PDCD11, MFSD11, CCNT1, ATP5MK, TAF9, RAD17, AK6,
WDR36, TK1, SERINC3, MRPS23, H4C8, CZIB, MRPL1, MORF4L1, ZNF337, HNRNPH1, RPL37A, RNPS1, RPS27L, RABIF, AKR1A1, HNRNPD, HDAC4, RETSAT, NDRG1, CMTR2, UBE2Q1, SETD4, MCM7, AP4M1, SLC1A5,
CHMP4A, USP40, TAF5, SMPD4, NOP16, MZT2B, MRPS21, HIGD2A, BLOC1S5, TASOR, KIF2A, GTF2IRD2B, FTL, TRNAU1AP, DCP1A, INO80C, TARDBP, CNOT8, RNF187, PWP1, HBQ1, SUPT16H, PHF12, GTF3C3, TRAPPC6B,
STARD4, MARCHF8, TP53I3, RPL23, PCNA, LRRC37A3, KMT2D, CFL1, TXLNA, MRPS35, DDX59, SRSF5, ZNF274, TPD52L2, TAP1, PSMB9, SNRPE, FOXQ1, NUP153, TXNIP, PPP1R14B, METTL8, MATR3, DCAF17, HEXIM2,
ZNF263, ZNF721, PIGG, NARF, ITGB1BP1, CSTF3, CPSF3, TRABD, PANX1, OST4, MTG1, H2BC11, H2AC11, ABCA3, TMEM242, SGPL1, S100A2, PSMD3, POLK, CERT1, TMEM267, BRD2, WDR89, TRA2B, KHDRBS1,
AP3B2, ZNF425, ZNF398, WDR33, GATAD2A, HRH3, HES6, PPIG, EBAG9, SZT2, PGAM5, OSTC, MED8, SLC25A16, RNF34, USO1, UNC13A, TRPC4AP, SYVN1, CENPA, ZNF335, ZNF181, SLX4IP, NPDC1, ZNF451,
SETD5, CYP51A1, ADSL, NFU1, C11orf24, ABCC10, MDM4, PCNX4, LUC7L2, ZNF165, FBXO22, THAP7, PTGES3, MRPS5, DHRS2, ZNF408, UNC13B, NUBP1, ARHGAP1, WHR1, SEC14L1, DXO, CCNC, STK4, BIRC2,
ZC3H7A, ZC3H11A, SMIM30, ERLIN2, SLC12A9, WARS2, KAT5, UTP25, EXD2, CHEK1, HSP90AB1, CPQ, SLC25A10, RAD50, NOP58, POLE4, BRMS1L, PDPR, STARD7, UBIAD1, NME6, BLCAP, SQSTM1, SLC25A21, SF3B6,
PBLD, GTF3C4, FAM228B, DDX31, H4C12, CTNNB1, DIMT1, COA8, BAG5, ZNFX1, DHRS4, EFCAB13, ARID4A, TBL3, DIABLO, DELE1, ZNF805, SOCS1, RPL31, PDSS1, MTHFD2, EPC1, RNF14, LDHA, TATDN1,
NDUFB9, GPX1, C2orf68, MICOS13, HSD11B1L, COPG1, ZGPAT, H2BC15, H2AC15, ARFRP1, ZBTB9, NDUFAF1, GPT2, CEP63, ANAPC13, CYCS, PPIL2, LAP3, AMZ2, MINDY2, ZNF76, ZC3H6, NDEL1, THRAP3, DHDDS,
PGAP3, ERBB2, MZT2A, BICDL1, ZNF391, LEMD2, CUEDC1, BUD13, WDR11, SSBP1, LENG1, KLHL9, COMMD1, ACIN1, CCT4, VAT1, GOLGA5, SGMS1, MSL2, MAVS, HPS5, GTF2H1, INTS12, HNRNPA1, GSTCD,
CGGBP1, CBX5, DNMT3A, UQCC4, USP4, POLG, HSD17B11, FAM53C, CDC25C, ZNF260, RPN1, KIAA1586, EIF2S3, ASXL1, SLC25A39, PPP3CB, CDC27, CCT5, CANX, ATPSCKMT, RPL13, L2HGDH, GTF2H4, DMAC2L, RAB33B,
JPT1, MTMR2, KIFC1, KIF16B, DYNLT4, RAP1GDS1, RAB1A, LUC7L3, BTBD19, DDIT4, TDRKH, SPOP, LNPEP, IKZF3, ESD, SLC25A3, PCBP1, GCFC2, CNBP, RTN4, POLR2C, H4C11, DHX40, UBE2S, STX18,
PDAP1, CRBN, BUD31, WDR35, TMBIM6, TIPRL, MAP1LC3B, FBXO31, AFF1, TANK, KLF16, UBAP2L, NUCLEOLIN, MAX, LRRC57, HAUS2, LTAP1, ADAM17, DAD1, SNAP29, PI4KA, NSFL1C, CNTRL, C5, SDHAF3,
NEU1, MRPL15, NTPCR, AARS2, RNASEH1, OSGEP, IFT38, C14orf119, APEX1, ACSL6, YWHAZ, TMEM222, LYSMD3, HAAO, ACAD9, SYP, SKIC2, RPS19, RPL26, POLR3B, NELFE, ANXA2, SLC35A5, ATG3, AAR2,
PROSER3, PPP5D1P, CALM3, ASNS, TOMM70, RTN3, RTF2, RANBP3, MAK16, LNP1, DSTYK, DNAJB4, TPH2, IFRD2, WASHC2A, TCAIM, MFSD1, ITPA, ZNF628, WASHC4, TVP23B, RTL8A, MTHFD1L, KANSL2, ACSL3,
PRPSAP1, ICE2, GINS1, TAF1D, METTL3, BKGD, ASCC1, ANAPC16, ZNF473, VRK3, SUGP2, RBM45, DBI, C2orf76, ARMC6, SEC62, E2F6, PICALM, LRIF1, ZNF142, MAFF, BCS1L, AURKAIP1, SKIC3, MC1R,
ARSK, SQOR, NDUFAF5, ESF1, AP2B1, MRPL44, KATNBL1, CCNT2, BNIP1, ACTL6B, ZFYVE1, RFC4, PAIP2, DRG2, SCG3, PCF11, TSLIG3A, BLOC1S6, RHOB, MFF, FBXO33, RAB10, PSMD8, NOTCH2NLC, MIA2,
TSPO, TAF2, KLHL20, ZNHIT6, CPNE9, UBA6, RPS6KC1, NDUFS7, MMUT, FERMT1, CENPQ, SLC16A3, PPT1, MRPL53, GSPT1, TAMM41, TAF6, SLBP, FNIP1, CNPY4, VARS2, SMPD3, RIPK1, NHEJ1, HNRNPR,
TRUB2, PRPF40A, COQ4, COPS7B, ARL6IP6, TMEM208, NGRN, FBXL9P, CSTF1, CLCN7, AURKA, SPATA33, RBM6, HARBI1, ATG13, YWHAQ, UFL1, TXNDC15, KPNA2, COMMD8, NADK2, ZNF180, THNSL1, EPM2A, CD55,
PHF5A, DDX41, CDC73, ACO2, H4C15, H4C14, EAPP, DCAKD, CLASRP, ATP5MF-PTCD1, ATP5MF, NMT1, TSPAN10, PCID2, NPLOC4, DDRGK1, DAXX, CUL4A, SUMF1, SLX1B, SLX1A, SFT2D2, NSUN5, LSM10, BOLA2B
